# Polydactyly-macrocephaly syndrome

Organism: Homo sapiens
Source: Orphanet rare diseases and associated genes

Associated genes (1):
- MAX (MYC associated transcriptional regulator X): disease-causing germline mutation(s), PMID:38141607

Identifier: ORPHA:726703
Parent terms: is a Syndrome with limb duplication, polydactyly, syndactyly, and/or hyperphalangy; is a Multiple congenital anomalies/dysmorphic syndrome-intellectual disability; is a Genetic multiple congenital anomalies/dysmorphic syndrome-intellectual disability
